Organism: Homo sapiens
Source: DSigDB
Evidence: Therapeutic Target Database

Inhibitor (4):
CHRM1, CHRM2, CHRM3, CHRM4

Compound: CHEMBL310558
